# Phenethylamine

Organism: Homo sapiens
Source: DSigDB
Evidence: PubChem bioassay activity

Targets (1):
- TAAR1 (trace amine associated receptor 1)
